TG(20:3n6/18:1(9Z)/20:5(5Z,8Z,11Z,14Z,17Z))
Homo sapiens, Harmonizome dataset HMDB Metabolites of Enzymes

Link: http://www.hmdb.ca/metabolites/HMDB53781
Set type: metabolite
Association: protein-metabolite associations by manual literature curation
Measurement: association by literature curation

Genes (34):
APOA1, APOA4, APOA5, APOB, APOC3, APOE, CD36, CEL, CES1, CETP, CPT1A, CPT1B, CPT2, DGAT1, DGAT2, LIPA, LIPC, LIPE, LIPF, LIPG, LPL, MGLL, MOGAT1, MOGAT2, MOGAT3,
MTTP, P4HB, PLB1, PNLIP, PNLIPRP1, PNLIPRP2, PNPLA3, PNPLA4, SLC27A1
